GO term: trimethyllysine dioxygenase activity
Species: Candidozyma auris
Database: Gene Ontology annotations
Description: Catalysis of the reaction: 2-oxoglutarate + N(6),N(6),N(6)-trimethyl-L-lysine + O2 = 3-hydroxy-N(6),N(6),N(6)-trimethyl-L-lysine + CO2 + succinate.
Identifier: GO:0050353
Parent terms: is a 2-oxoglutarate-dependent dioxygenase activity
Aspect: molecular function
Evidence codes: IEA electronic annotation

Genes annotated directly (2):
- B9J08_000813: enables, IEA
- CJI97_000814: enables, IEA
